inborn mitochondrial myopathy
Homo sapiens, GenCC gene-disease validity submissions

Identifier: MONDO:0009637

Genes (1):
- FDX2 (ferredoxin 2): strong (autosomal recessive, PanelApp Australia) PMID:24281368 PMID:28803783
